regulation of Rab protein signal transduction
Dictyostelium discoideum, Gene Ontology annotations

Any process that modulates the frequency, rate or extent of Rab protein signal transduction.

Identifier: GO:0032483
Parent terms: is a regulation of small GTPase mediated signal transduction
Regulates: regulates Rab protein signal transduction
Aspect: biological process
Evidence codes: IBA biological aspect of ancestor; IDA direct assay; IMP mutant phenotype

Genes annotated directly (3):
- DDB_G0280221 (C2 calcium-dependent membrane targeting domain-containing protein): involved in, IBA
- DDB_G0280955 (RabGAP/TBC domain-containing protein): involved in, IMP PMID:18636095
- xacA (RhoGAP domain-containing protein): involved in, IDA PMID:11285226
